# TFIID-class transcription factor complex binding

Organism: Saccharomyces cerevisiae S288C
Source: Gene Ontology annotations
Aspect: molecular function
Evidence codes: EXP inferred from experiment; IDA direct assay; IEA electronic annotation; IPI physical interaction

Binding to a general RNA polymerase II transcription factor belonging to the TFIID complex, one of the factors involved in formation of the preinitiation complex (PIC) by RNA polymerase II.

Genes annotated directly (6):
- ADR1 (DNA-binding transcription factor ADR1): enables, IDA PMID:9742103
- BDF1 (chromatin-binding protein BDF1): enables, IDA PMID:10783167; IPI with TAF7 (has input TAF7) PMID:10783167; IEA
- BDF2 (Bdf2p): enables, IPI with TAF7 (has input TAF7) PMID:10783167; IEA
- GCN4 (amino acid starvation-responsive transcription factor GCN4): enables, EXP (has input TAF12) PMID:22195967
- RAP1 (DNA-binding transcription factor RAP1): enables, IDA PMID:17074814
- SRB2 (Srb2p): enables, IDA PMID:1591782

Identifier: GO:0001094
Synonyms: TFIID-class transcription factor binding
Parent terms: is a RNA polymerase II general transcription initiation factor binding
